microRNA set: KCNMB4
Species: Homo sapiens
Database: miEAA, NPInter mature

microRNAs (62):
hsa-miR-200a-3p hsa-miR-224-3p hsa-miR-3140-3p hsa-miR-889-3p hsa-miR-195-3p hsa-miR-29b-2-5p hsa-miR-1208 hsa-miR-33a-3p hsa-miR-3149 hsa-miR-138-2-3p hsa-miR-802 hsa-miR-103a-2-5p hsa-miR-551b-3p hsa-miR-486-3p hsa-miR-590-3p hsa-miR-200b-3p hsa-miR-493-3p hsa-miR-16-2-3p hsa-miR-16-1-3p hsa-miR-140-3p hsa-miR-487a-3p hsa-miR-429 hsa-miR-135b-3p hsa-miR-653-5p hsa-miR-186-3p
hsa-miR-15a-3p hsa-miR-424-3p hsa-miR-7-2-3p hsa-miR-3145-3p hsa-miR-603 hsa-miR-2054 hsa-miR-3143 hsa-miR-4263 hsa-miR-452-3p hsa-miR-1183 hsa-miR-135a-3p hsa-miR-154-3p hsa-miR-548g-3p hsa-miR-3115 hsa-miR-1248 hsa-miR-568 hsa-miR-522-3p hsa-miR-548p hsa-miR-488-3p hsa-miR-584-5p hsa-miR-2052 hsa-miR-562 hsa-miR-548c-3p hsa-miR-200c-3p hsa-miR-218-2-3p
hsa-miR-15b-3p hsa-miR-577 hsa-miR-520d-3p hsa-miR-2116-3p hsa-miR-141-3p hsa-miR-1283 hsa-miR-643 hsa-miR-29b-1-5p hsa-miR-1252-5p hsa-miR-524-3p hsa-miR-618 hsa-miR-7-1-3p
